Gene list: EGF-type aspartate/asparagine hydroxylation site
Species: Homo sapiens
Database: Harmonizome dataset InterPro Predicted Protein Domain Annotations
Link: https://www.ebi.ac.uk/interpro/entry/IPR000152
Set type: protein domain
Association: protein-protein domain associations by sequence similarity to domain signatures
Measurement: association by computational motif search

Genes (99):
- ADGRE1 (adhesion G protein-coupled receptor E1)
- ADGRE2 (adhesion G protein-coupled receptor E2)
- ADGRE3 (adhesion G protein-coupled receptor E3)
- ADGRE5 (adhesion G protein-coupled receptor E5)
- ADGRL4 (adhesion G protein-coupled receptor L4)
- BMP1 (bone morphogenetic protein 1)
- C1R (complement C1r)
- C1S (complement C1s)
- CCBE1 (collagen and calcium binding EGF domains 1)
- CD248 (CD248 molecule)
- CD93 (CD93 molecule)
- CELSR1 (cadherin EGF LAG seven-pass G-type receptor 1)
- CELSR2 (cadherin EGF LAG seven-pass G-type receptor 2)
- CRB1 (crumbs cell polarity complex component 1)
- CRB2 (crumbs cell polarity complex component 2)
- CRELD1 (CRELD disulfide isomerase 1)
- CRELD2 (CRELD disulfide isomerase 2)
- CUBN (cubilin)
- DLK1 (delta like non-canonical Notch ligand 1)
- DLK2 (delta like non-canonical Notch ligand 2)
- DLL1 (delta like canonical Notch ligand 1)
- DLL4 (delta like canonical Notch ligand 4)
- DNER (delta/notch like EGF repeat containing)
- EDIL3 (EGF like and discoidin domains 3)
- EFEMP1 (EGF-like fibulin extracellular matrix protein 1)
- EFEMP2 (EGF-like fibulin extracellular matrix protein 2)
- EGF (epidermal growth factor)
- EGFL6 (EGF like domain multiple 6)
- EGFL8 (EGF like domain multiple 8)
- EYS (EGF-like photoreceptor maintenance factor)
- F10 (coagulation factor X)
- F7 (coagulation factor VII)
- F9 (coagulation factor IX)
- FAT1 (FAT atypical cadherin 1)
- FAT3 (FAT atypical cadherin 3)
- FAT4 (FAT atypical cadherin 4)
- FBLN1 (fibulin 1)
- FBLN2 (fibulin 2)
- FBLN5 (fibulin 5)
- FBLN7 (fibulin 7)
- FBN1 (fibrillin 1)
- FBN2 (fibrillin 2)
- FBN3 (fibrillin 3)
- GAS6 (growth arrest specific 6)
- HEG1 (heart development protein with EGF like domains 1)
- HMCN1 (hemicentin 1)
- JAG1 (jagged canonical Notch ligand 1)
- JAG2 (jagged canonical Notch ligand 2)
- LDLR (low density lipoprotein receptor)
- LOC100996763
- LRP1 (LDL receptor related protein 1)
- LRP1B (LDL receptor related protein 1B)
- LRP2 (LDL receptor related protein 2)
- LRP4 (LDL receptor related protein 4)
- LRP8 (LDL receptor related protein 8)
- LTBP1 (latent transforming growth factor beta binding protein 1)
- LTBP2 (latent transforming growth factor beta binding protein 2)
- LTBP3 (latent transforming growth factor beta binding protein 3)
- LTBP4 (latent transforming growth factor beta binding protein 4)
- MASP2 (MBL associated serine protease 2)
- MATN2 (matrilin 2)
- MATN4 (matrilin 4)
- MEGF6 (multiple EGF like domains 6)
- MEGF8 (multiple EGF like domains 8)
- MMRN1 (multimerin 1)
- NCAN (neurocan)
- NELL1 (neural EGFL like 1)
- NELL2 (neural EGFL like 2)
- NID1 (nidogen 1)
- NID2 (nidogen 2)
- NOTCH1 (notch receptor 1)
- NOTCH2 (notch receptor 2)
- NOTCH3 (notch receptor 3)
- NOTCH4 (notch receptor 4)
- NPNT (nephronectin)
- NRXN1 (neurexin 1)
- NRXN3 (neurexin 3)
- OIT3 (oncoprotein induced transcript 3)
- PROC (protein C, inactivator of coagulation factors Va and VIIIa)
- PROS1 (protein S)
- PROZ (protein Z, vitamin K dependent plasma glycoprotein)
- SCUBE1 (signal peptide, CUB domain and EGF like domain containing 1)
- SCUBE2 (signal peptide, CUB domain and EGF like domain containing 2)
- SCUBE3 (signal peptide, CUB domain and EGF like domain containing 3)
- SLIT1 (slit guidance ligand 1)
- SLIT2 (slit guidance ligand 2)
- SLIT3 (slit guidance ligand 3)
- SNED1 (sushi, nidogen and EGF like domains 1)
- SUSD1 (sushi domain containing 1)
- SVEP1 (sushi, von Willebrand factor type A, EGF and pentraxin domain containing 1)
- THBD (thrombomodulin)
- TLL1 (tolloid like 1)
- TLL2 (tolloid like 2)
- TPO (thyroid peroxidase)
- UMOD (uromodulin)
- UMODL1 (uromodulin like 1)
- VCAN (versican)
- VLDLR (very low density lipoprotein receptor)
- VWCE (von Willebrand factor C and EGF domains)
